Organism: Homo sapiens
Source: DisGeNET, all sources
Class: Neoplastic Process

Score below 0.1, mostly text-mined (15):
- MET (MET proto-oncogene, receptor tyrosine kinase)
- HRAS (HRas proto-oncogene, GTPase)
- KRAS (KRas proto-oncogene, GTPase)
- MMP2 (matrix metallopeptidase 2)
- NARS1 (asparaginyl-tRNA synthetase 1)
- OPA1 (OPA1 mitochondrial dynamin like GTPase)
- SDC2 (syndecan 2)
- TIMP1 (TIMP metallopeptidase inhibitor 1)
- TIMP3 (TIMP metallopeptidase inhibitor 3)
- DLC1 (DLC1 Rho GTPase activating protein)
- IL24 (interleukin 24)
- SPNS1 (SPNS lysolipid transporter 1, lysophospholipid)
- MACC1 (MET transcriptional regulator MACC1)
- MIR106A (microRNA 106a)
- MIR21 (microRNA 21)

Disease: Advanced Carcinoma
UMLS: C4727070
